# Chondroma

Organism: Homo sapiens
Source: Enrichr library Rare Diseases AutoRIF ARCHS4 Predictions
Set type: genes associated with a disease
Resource: https://amp.pharm.mssm.edu/geneshot/

Genes (200):
REXO1, TMEM127, AKT1S1, CEBPB, FOSL2, SLC38A10, TMEM259, MAPKAPK2, CTDSP1, EML3, NDST1, MGAT1, GAK, ZC3H12A, CLCN7, TRIP10, LAMP1, ABCC1, NUCB1, MOGS, CCDC71, CLUH, HNRNPUL1, EHBP1L1, PPP1R12C,
METRNL, SNX9, NIBAN2, ZYX, SEPTIN9, RIPK1, TBC1D9B, FLII, PIEZO1, ANXA11, DLST, PPARD, ANAPC2, RAB35, MAN2B1, UNC93B1, GNB2, PXDC1, SLC39A7, KHNYN, TOM1, CAPZB, CTSZ, CD81, ENG,
CIC, SLC12A4, ELF4, ACADVL, HDLBP, TMEM214, ARHGEF2, SMG5, SUPT6H, EHD4, EHD1, ELL, GNAI2, TNFRSF1A, SEC61A1, PLAUR, FCGRT, ABCD1, SLC15A3, NPLOC4, WDR1, OGFR, ACIN1, P4HB, TPD52L2,
NFKB2, NFE2L1, NACC1, INPPL1, CARM1, SCAF1, DPP7, MMP14, IGF2R, SART1, INF2, CMTR1, ZDHHC5, U2AF2, CERS2, BAG6, SIRPA, ARHGAP31, ARHGEF11, CAPNS1, TRIM25, FBRS, TNS3, TLN1, PPP6R1,
DNM2, BAX, MGAT4B, IER3, LASP1, TSPAN4, RNF19B, KLF16, CENPB, ATXN2L, ISY1-RAB43, TMEM63B, GRAMD1A, USF2, EIF4G1, PLXNB2, RPTOR, ANKRD52, H6PD, PLEKHM2, PIM3, MINK1, RAPGEF1, RNH1, IL13RA1,
TGOLN2, WDR81, SZRD1, CLPTM1, MAFK, MYO9B, GRINA, PPIF, PACSIN2, SLC16A3, ZSWIM8, ARFGAP1, CTDSP2, SEC16A, NOP9, ACTN4, SPHK1, NECTIN2, BCL3, TFE3, PTPN1, TMBIM1, CHPF2, GANAB, RRBP1,
PNPLA6, MYH9, SPSB1, TNIP1, PSAP, TPCN1, RAB1B, AKT1, FURIN, GNS, CTSD, RELB, FAM120A, ZNF865, UPF1, PLXND1, APH1A, LAMB2, PTBP1, TBC1D2B, LRRC59, CHMP4B, LMNA, LRP1, SDF4,
PCNX3, NCOR2, ERF, XAB2, PHRF1, BLTP2, PFKFB3, SLC4A2, NAGLU, KDM5C, ICAM1, LRP10, INTS1, TAOK2, PRRC2A, RUSF1, RAB5C, TICAM1, DOT1L, GAA, SBNO2, GRN, NINJ1, SURF4, ZC3H7B
